# Golgi lumen

Organism: Macaca mulatta
Source: Gene Ontology annotations
Aspect: cellular component
Evidence codes: IEA electronic annotation

The volume enclosed by the membranes of any cisterna or subcompartment of the Golgi apparatus, including the cis- and trans-Golgi networks.

Genes annotated directly (2):
- TPST2 (tyrosylprotein sulfotransferase 2): is active in, IEA
- FURIN (furin, paired basic amino acid cleaving enzyme): is active in, IEA

Genes annotated directly: located in, IEA (23):
A0A1D5QE93, ABCC5, ACAN, AGRP, BCAN, ERO1A, F10, F7, F7GIC0, F9, GAS6, HS3ST1, HSPG2, LRPAP1, MUC5B, NCAN, PROC, PROS1, PROZ, RAB33B, SDF4, VCAN, ZG16

Identifier: GO:0005796
Synonyms: Golgi apparatus lumen
Parent terms: is a intracellular organelle lumen; part of Golgi apparatus
